# EHF (ETS homologous factor)

Organism: Homo sapiens
Source: ChEA3, ReMap ChIP-seq library
Content: genes near the strongest ChIP-seq peaks of the factor, merged over experiments

Putative targets (267):
MT-TG, MT-ND3, MT-TR, MT-ND4L, MT-ND4, MT-CO3, MT-TH, MT-TS2, MT-ATP6, MT-TL2, MT-ATP8, MT-ND5, MT-TK, MT-CO2, MT-TD, MT-TS1, MT-CO1, MT-TY, MT-TC, MT-TN, MT-TA, MT-TW, MT-ND2, MT-TM, MT-TQ,
MT-TI, MT-ND1, MT-TL1, MT-ND6, MT-TE, MT-CYB, MT-RNR2, MT-TV, MT-TT, MT-TP, MT-RNR1, MT-TF, GRB7, MIEN1, MIR4728, PGAP3, ERBB2, PNMT, TCAP, GSDMA, PSMD3, LRRC3C, STARD3, LINC02038, KTI12,
WDR55, KRT15, WIPF2, SACM1L, PCLAF, INO80C, TTC14, LIMD1-AS1, KIF3B, TRIP4, TMEM186, LINC01962, USP8, ZFP62, IGF2BP3, ZBTB47, COTL1, GTF2IRD1, RC3H1, LINC00624, MYH14, DSG1-AS1, HOXB3, HOXB6, ORMDL3,
FCHO2, TC2N, MIR6510, MIR4683, KRT19, ANXA2, LTBP2, ADAP1, THPO, RNU6-1045P, FZD8, LINC00520, PLCH1, FBXO32, RNU1-70P, TACR2, RAB11FIP1, DSG2, RC3H1-IT1, CRPPA, HOXB5, CHRD, LINC01303, DND1, PMM2,
PPP1R1B, CHST4, POLR2H, LINC01559, CLCN2, DSG3, ARL14, RAC1, HOXB8, MIR4776-1, TRIM7, MIR548S, RNU6-547P, MARCKSL1, LIPH, TNS4, RN7SL709P, TGFBI, ABALON, KRT13, MIR3655, NDUFA2, RBM4B, TXNDC12-AS1, IK,
RN7SL12P, MBP, GSDMB, FAM3D, BCL2L1, PRMT2IP, ITPRID1, RNU7-143P, FAM107A, RNU6-486P, RNU7-141P, HOXB4, CAHM, QKI, MIR10A, TMC5, BTF3L4, TXNDC12, NCEH1, EGFR, LIPC-AS1, RN7SL567P, MREG, PPCDC, ATP9A,
ALDH1A2, WBP2NL, LITAF, RNU4-84P, CCDC26, TMEM169, SLC2A2, HOXB9, CHKA, RN7SKP52, PECR, TMCO6, SIPA1L3, SESTD1, RNU6-1105P, MIR6867, BCL9, WDR87, COX19, MIR1208, HARS2, HOXB-AS4, MGAT4A, TSPAN15, HARS1,
RN7SKP34, IZUMO2, CD84, NEUROD2, KNG1, KLHL36, TSSK3, HDAC1, LINC02054, HEIH, KRT36, GJD4, LINC00847, MIR196A1, TRIM41, MIR4684, MIR4638, CD14, CSNK1G1, HOXB7, LINC00974, UQCR10, LPIN2, ZMAT5, ARNT2,
KLHL40, WWC1, CYP2W1, ZMAT2, SPTBN2, TPX2, CSF3, SRC, RNA5SP233, FAM131A, FAM220A, OR2V2, EIF4A2, BTNL8, RNU4-83P, RN7SL290P, PCDHAC2, TMEM41A, SNORD2, ASCC2, RNA5SP395, MIR4280, EPHB2, MIR1825, SLAMF1,
RN7SKP155, MIR1248, SNORA81, FAM3D-AS1, SNORA63, ADAM9, SNORA4, KRT35, TM2D2, BRF2, RAPGEFL1, FAM229A, COL15A1, RAB3B, RN7SKP226, HOXB-AS2, SENP2, LINC02086, MIR6884, C2CD4B, MGAT1, SNORD66, CTNND1, SEPTIN3, VTRNA1-1,
PCDHB1, SNORD124, BTBD18, RNU7-25P, GOT1L1, EVX1-AS, NAGA, RNU6-1061P, CCR7, RNA5SP151, TOP6BL, KRT9, XRCC5, HHATL-AS1, ZNF19, HHATL, MRPS23
